Organism: Caenorhabditis elegans
Source: Gene Ontology annotations
Aspect: cellular component
Evidence codes: IBA biological aspect of ancestor; IDA direct assay

Genes annotated directly (7):
- cni-1 (Protein cornichon homolog 1): located in, IDA (part of AVA) PMID:24094107
- cup-2 (Derlin-1): located in, IDA PMID:21722281
- glr-1 (Glutamate receptor 1): located in, IDA (part of AVA) PMID:24094107
- haf-6 (ABC transporter ATP-binding protein;Mitochondrial potassium channel ATP-binding subunit): located in, IDA (part of germ line) PMID:16723499
- obr-1 (Oxysterol-binding protein): is active in, IBA
- obr-2 (Oxysterol binding protein;Oxysterol-binding protein): is active in, IBA
- wee-1.3 (Membrane-associated tyrosine- and threonine-specific cdc2-inhibitory kinase wee-1.3): located in, IDA PMID:25298536

GO term: perinuclear endoplasmic reticulum
The portion of endoplasmic reticulum, the intracellular network of tubules and cisternae, that occurs near the nucleus. The lumen of the perinuclear endoplasmic reticulum is contiguous with the nuclear envelope lumen (also called perinuclear space), the region between the inner and outer nuclear membranes.
Identifier: GO:0097038
Synonyms: perinuclear ER
Parent terms: is a cellular anatomical structure; part of endoplasmic reticulum; part of perinuclear region of cytoplasm
